Alopias vulpinus: curated Gene Ontology annotations
Source: UniProt-GOA
Evidence codes: ISS sequence or structural similarity

canonical Wnt signaling pathway (biological process, GO:0060070)
- WNT-3A (Protein Wnt-3a): involved in, ISS

muscle cell differentiation (biological process, GO:0042692)
- WNT-5B (Protein Wnt-5b): involved in, ISS

positive regulation of convergent extension involved in gastrulation (biological process, GO:1904105)
- WNT-5B: involved in, ISS

positive regulation of non-canonical Wnt signaling pathway (biological process, GO:2000052)
- WNT-5B: involved in, ISS

extracellular region (cellular component, GO:0005576)
- WNT-3A: located in, ISS
- WNT-5A (Protein Wnt-5a): located in, ISS
- WNT-10A (Protein Wnt-10a): located in, ISS
- WNT-7B (Protein Wnt-7b): located in, ISS
- WNT-1 (Protein Wnt-1): located in, ISS
- WNT-7A (Protein Wnt-7a): located in, ISS
